Organism: Homo sapiens
Source: Probes & Drugs

Targets (11):
- MEN1 (menin 1): biochemical pActivity 5.05
- POLB (DNA polymerase beta): biochemical pActivity 4.5
- CYP2C19 (cytochrome P450 family 2 subfamily C member 19): biochemical pActivity 5.25
- CYP2C9 (cytochrome P450 family 2 subfamily C member 9): biochemical pActivity 5.3
- MAPT (microtubule associated protein tau): biochemical pActivity 4.7
- RAB9A (RAB9A, member RAS oncogene family): biochemical pActivity 5.35
- ALDH1A1 (aldehyde dehydrogenase 1 family member A1): biochemical pActivity 4.35
- KMT2A (lysine methyltransferase 2A): biochemical pActivity 5.05
- CYP3A4 (cytochrome P450 family 3 subfamily A member 4): biochemical pActivity 4.4
- CYP1A2 (cytochrome P450 family 1 subfamily A member 2): biochemical pActivity 5.1
- NPC1 (NPC intracellular cholesterol transporter 1): biochemical pActivity 5.45

Compound: PD232612
